Organism: Saccharomyces cerevisiae S288C
Source: Gene Ontology annotations
Aspect: cellular component
Evidence codes: EXP inferred from experiment; HDA high-throughput direct assay; IBA biological aspect of ancestor; IDA direct assay; IEA electronic annotation

Genes annotated directly (60):
- LDB17 (Ldb17p): located in, HDA PMID:14562095; IEA
- TCB2 (tricalbin): located in, IDA PMID:13679573
- SNC2 (SNAP receptor SNC2): located in, HDA PMID:26928762
- DNF1 (aminophospholipid-translocating P4-type ATPase DNF1): located in, EXP PMID:22308393; IEA
- AMN1 (Amn1p): located in, IDA PMID:12628189
- CLA4 (serine/threonine protein kinase CLA4): located in, IDA PMID:19218422
- MYO4 (myosin 4): located in, IDA PMID:12725728; IDA PMID:20439999; IEA
- GEA1 (Arf family guanine nucleotide exchange factor GEA1): located in, HDA PMID:26928762
- TOS2 (Tos2p): located in, HDA PMID:26928762
- SSD1 (mRNA-binding translational repressor SSD1): located in, IDA PMID:21339329
- YOP1 (Yop1p): located in, HDA PMID:26928762
- SNC1 (SNAP receptor SNC1): located in, HDA PMID:26928762
- BOI1 (Boi1p): is active in, IDA PMID:12097146 | located in, IDA PMID:12097146; IEA
- TCB3 (Tcb3p): located in, IDA PMID:13679573
- EXO70 (GTP-Rho binding exocyst subunit EXO70): located in, EXP PMID:15788396; IEA
- AIP5 (Aip5p): located in, HDA PMID:14562095
- MYO5 (myosin 5): located in, HDA PMID:26928762
- PEA2 (Pea2p): located in, IDA PMID:8909546
- CMD1 (calmodulin): located in, HDA PMID:26928762
- RGD1 (GTPase-activating protein RGD1): is active in, IBA | located in, IDA PMID:10931290; IEA
- GYL1 (Gyl1p): located in, HDA PMID:14562095; IEA
- KIC1 (putative serine/threonine protein kinase KIC1): located in, IDA PMID:12972564
- SVL3 (Svl3p): located in, HDA PMID:14562095; HDA PMID:26928762; IEA
- PUN1 (Pun1p): located in, HDA PMID:14562095
- RHO3 (Rho family GTPase RHO3): located in, IDA PMID:10207081
- RGA2 (GTPase-activating protein RGA2): is active in, IBA
- IRC8 (Irc8p): located in, IDA PMID:13679573
- FKS1 (1,3-beta-D-glucan synthase): located in, HDA PMID:26928762
- SEY1 (dynamin-like GTPase SEY1): located in, HDA PMID:26928762
- YRO2 (Yro2p): located in, HDA PMID:14562095
- BIL1 (Bil1p): located in, HDA PMID:14562095; IEA
- GSR1 (Gsr1p): located in, HDA PMID:14562095; HDA PMID:38452761; HDA (existence overlaps mitotic S phase) PMID:38452761; HDA (existence overlaps mitotic G2 phase) PMID:38452761
- RHO1 (Rho family GTPase RHO1): located in, HDA PMID:26928762
- RCY1 (Rcy1p): located in, HDA PMID:26928762
- WSC2 (Wsc2p): located in, IDA PMID:13679573; IDA PMID:20652590
- MMR1 (Mmr1p): is active in, IDA PMID:13679573 | located in, IDA PMID:13679573
- ASH1 (DNA-binding transcription repressor ASH1): located in, IDA PMID:8625408; IDA PMID:8625409
- DJP1 (Djp1p): located in, HDA PMID:26928762
- YAP1801 (Yap1801p): located in, EXP PMID:9531549; IEA
- BOI2 (Boi2p): is active in, IDA PMID:12097146 | located in, IDA PMID:12097146; IEA
- PEX30 (peroxisome biogenesis protein): located in, HDA PMID:26928762
- SOG2 (Sog2p): located in, IDA PMID:12972564
- RGD3 (Rgd3p): is active in, IBA | located in, IEA
- SLG1 (Slg1p): located in, IDA PMID:20652590
- SHO1 (osmosensor SHO1): located in, IDA PMID:10980703; IEA
- PXL1 (Pxl1p): located in, HDA PMID:14562095
- EGT2 (Egt2p): located in, IDA PMID:13679573
- YDL012C (uncharacterized protein): located in, HDA PMID:26928762
- DCW1 (putative mannan endo-1,6-alpha-mannosidase): located in, HDA PMID:14562095
- CBK1 (serine/threonine protein kinase CBK1): located in, IDA PMID:12196508
- TAO3 (Tao3p): located in, IDA PMID:12972564
- HYM1 (Hym1p): located in, IDA PMID:12972564
- ZRG8 (Zrg8p): located in, IDA PMID:15972461; IEA
- LTE1 (mitotic regulator LTE1): located in, IDA PMID:12782684; IEA
- MOB2 (Mob2p): located in, IDA PMID:12196508
- CAP2 (F-actin-capping protein subunit beta): located in, EXP PMID:1315784; IEA
- PAM1 (Pam1p): located in, HDA PMID:14562095
- SKG1 (Skg1p): located in, HDA PMID:14562095
- RGA1 (GTPase-activating protein RGA1): is active in, IBA
- SKG3 (Skg3p): located in, HDA PMID:14562095

Genes annotated directly: located in, IEA (9):
BEM3 LRG1 YAP1802 MSB3 BEM2 MRH1 MSB4 GYP5 EXO84

Further genes annotated to more specific terms (190):
ACT1 AFI1 AIM44 AKL1 APL1 APL3 APS2 ARF3 AVL9 AXL1 AXL2 BCK1 BEM1 BNI1 BNI4 BNI5 BNR1 BSP1 BUD14 BUD2 BUD3 BUD4 BUD5 BUD6 BUD8
BUD9 BZZ1 CAF120 CAP1 CCW12 CDC10 CDC11 CDC12 CDC14 CDC15 CDC24 CDC28 CDC3 CDC42 CDC5 CDC55 CHS2 CHS3 CHS7 CIS3 CLB2 CMR2 CPP1 CSI2 CTS1
CWH43 CYK3 DBF2 DBF20 DBP5 DMA2 DNF2 DSE1 DSE3 DSE4 DSF2 EDE1 ELM1 ENB1 ENT1 EPO1 FIR1 FLC1 FLO11 FRQ1 GIC1 GIC2 GIN4 GLC7 GNP1
GRR1 GSC2 GTS1 HES1 HOF1 HOS3 HRR25 HSL1 HSL7 INN1 IQG1 IST2 KAP104 KCC4 KEL1 KEL2 KIN2 KIN4 KRE6 KSS1 LRE1 LSB3 MKK1 MKK2 MLC1
MLC2 MOB1 MSB1 MSO1 MYO1 MYO2 NAP1 NBA1 NCE102 NCW2 NIS1 NUM1 OSH2 PAL1 PAN1 PBS2 PCL1 PCL2 PCL9 PEF1 PHO85 PIN2 PKC1 PRM5 PRM6
PUF6 RAX1 RAX2 RCH1 RDI1 RGD2 RGL1 RHO4 ROM2 RSP5 RSR1 RTK1 RTS1 RVS167 SAC6 SCS2 SEC1 SEC10 SEC15 SEC2 SEC3 SEC4 SEC5 SEC6 SEC8
SEC9 SHE1 SHE2 SHE3 SHS1 SIZ1 SKG6 SKT5 SLA1 SLA2 SLT2 SMI1 SMY1 SNF1 SPA2 SPH1 SPR28 SPR3 SRL1 SRO77 SSK2 SWE1 SYP1 TPD3 TPM1
TPM2 TPO1 TUS1 UBP5 UTR2 VRP1 YBR071W YCK2 YEL1 YNL058C YPK1 YPT11 YPT32 ZDS1 ZDS2

GO term: cellular bud
A protuberance from a cell of an organism that reproduces by budding, which will grow larger and become a separate daughter cell after nuclear division, cytokinesis, and cell wall formation (when appropriate). The daughter cell may completely separate from the mother cell, or the mother and daughter cells may remain associated.
Identifier: GO:0005933
Parent terms: is a cellular anatomical structure
Child terms with annotated genes: cellular bud tip (105); cellular bud neck (208); cellular bud membrane (9)
